Disease: branchiootic syndrome 1
Species: Caenorhabditis elegans
Database: Alliance of Genome Resources disease annotations
Description: A branchiootic syndrome that has material basis in heterozygous mutation in the EYA1 gene on chromosome 8q13.
Identifier: DOID:0061209
Synonyms: BOS1; BO syndrome 1
Parent terms: is a autosomal dominant disease; is a branchiootic syndrome
Evidence codes: IEA electronic annotation

Associated genes (1):
- eya-1 (Protein phosphatase eya-1): implicated via orthology, IEA based on EYA1 (Hsa)
